Transcription factor: SNAPC2 (small nuclear RNA activating complex polypeptide 2)
Species: Homo sapiens
Database: ChEA3 tissue library, liver
Content: genes co-expressed with the factor in samples of this tissue

Co-expressed genes (300):
ACD, UBTD1, TBCB, CCDC85B, ZNF574, SLC52A2, KLHL17, ADAT3, CTU2, B4GALT3, EEF1A1P19, UCK2, FANCE, RPL6P27, IKBKE, TBL3, TIMM29, YARS2, ARL2, SMARCB1, GYS1, GRWD1, TRIM62, FARSA, LRRC8E,
RIN1, MRPS12, PPP1CA, EIF4A3, GNB1L, SNX21, ZNF581, ADISSP, FIBP, PLPPR2, CEP19, AGTRAP, PIN1, HGS, G6PC3, MIER2, RAVER1, EMC8, MRGBP, TOR2A, CHMP1A, RPUSD1, DDA1, FDX2, SGTA,
LIN7B, OXLD1, REEP4, JOSD2, TNIP2, EXD1, TIMM44, SLC1A5, SHKBP1, NCBP2AS2, CFL1, PPP2R1A, RABEP2, URM1, EIF3G, DOLK, DOHH, FHOD1, RPUSD3, KCTD5, HSP90AA2P, SLC61A1, HPS6, SLC25A35, RPS19,
ZNF668, MPG, MTFP1, SAMD15, GAPDHP58, PTGES2, SRM, PPP4C, ITGB1BP1, SH3GL1, NCDN, FLYWCH2, PIF1, RNF220, CKLF, PLIN3, TMEM184B, CANT1, GTF2F1, SSNA1, AP2S1, DCUN1D5, MAD2L2, MAP7D1, LRRC73,
MLST8, BBC3, AKT1S1, AP1S1, YDJC, SNRPB, TMEM115, FBXW9, CPT1C, HSD17B1, SIRT6, MVB12A, VPS18, CAMLG, DAPK3, THAP4, IMPDH1, NAA10, ANKRD54, NAA80, PFN1, HSPBP1, DNLZ, ABHD16B, FAM120A2P,
C19orf25, MECR, MATN4, LIMK1, CTXN1, UBE2D2, RTL8C, RP11-343C2.11, C11orf68, RHNO1, RP11-603B24.2, RPLP1, BRMS1, NSUN5, EIF3I, ZNF580, CLTA, PCDH11Y, BLOC1S4, DAXX, MBOAT7, RPS4XP22, PKM, CDC37, GADD45GIP1,
NT5C, CHLSN, METTL26, BLVRA, ZNF213, PHLDA3, PUSL1, RPS2P5, MRPL10, GMEB2, TOR4A, LMNA, METTL13, RPS10P3, GNB2, RNF113A, CCDC124, RPL18, LRP10, ABT1, RNASEH2A, MCRS1, P2RY11, PCDHB12, SMG9,
MAF1, RUSC1, UBE2J2, PRELID1, PRMT1, XXYLT1, ABCC1, RRP9, RPL9P28, TMEM185B, SMIM29, TLE1P1, HOATZ, SLC25A19, BSG, PDCD2L, ALKBH4, AC090602.2, HAGHL, DDX39A, RPUSD2, ZNF526, PRAF2, CTD-3138B18.4, ELOF1,
SLC9A1, RUVBL1, WDR18, NR2C2AP, GGN, NCLN, ZYX, PARS2, SLC39A13, RP11-34P1.1, RP11-241F15.10, RTL8A, HDAC11, PSMA7, PIP5K1C, HS6ST1P1, LSM4, PPP2R5D, DPP3, DMWD, EIF5A, GNA12, CTDP1, NACC2, CNOT6LP1,
SLC16A3, MANBAL, MAP1S, RP11-47G11.2, SAC3D1, DRAP1, RPIA, CTD-2666L21.3, NLE1, MRPS34, DDX49, SLC25A6, TLCD3A, TAF6, HRAS, ZNF428, CCDC112, DYNLT2B, B4GALT7, RNH1, POP7, RWDD4P1, CCDC137, EVI5L, OSBPL5,
TPRA1, SLC39A3, KATNB1, NINJ1, DDX28, UBL7, RRAS, TRIM16, PDLIM7, CDR2L, SLC35E4, KRT18P29, KRT8P2, PPAN, POLR3K, STUB1, RUVBL2, EFNA4, EMC6, NABP2, FKBP9, CDK4, MTCO1P53, TIMP4, DTYMK,
EVA1B, TWF2, FBXL18, BYSL, UBE2S, ERCC1, ASB6, ABC13-47656900H15.1, RUNDC1, NOA1, SUMO2, RP3-514P16.1, TIMM22, RASGEF1C, ATF4P4, RPS6KA4, NOC2L, RP11-488C13.1, SLC10A3, PIERCE1, BRD7P2, SSBP4, MED7, ACOT7, TUSC2
